# Microscopic Polyarteritis

Organism: Homo sapiens
Source: Enrichr library DisGeNET
Set type: genes associated with a disease
Resource: https://www.disgenet.org

Genes (49):
- KIR2DS3 (killer cell immunoglobulin like receptor, two Ig domains and short cytoplasmic tail 3)
- HOXA11 (homeobox A11)
- GYPA (glycophorin A (MNS blood group))
- HLA-DRB4 (major histocompatibility complex, class II, DR beta 4)
- MPO (myeloperoxidase)
- FEV (FEV transcription factor, ETS family member)
- ATRNL1 (attractin like 1)
- NAT10 (N-acetyltransferase 10)
- IGFBP4 (insulin like growth factor binding protein 4)
- CTLA4 (cytotoxic T-lymphocyte associated protein 4)
- IGFBP2 (insulin like growth factor binding protein 2)
- KIR3DL2 (killer cell immunoglobulin like receptor, three Ig domains and long cytoplasmic tail 2)
- ITGB2 (integrin subunit beta 2)
- PTPN22 (protein tyrosine phosphatase non-receptor type 22)
- WG (Wegener granulomatosis)
- TLR9 (toll like receptor 9)
- SLPI (secretory leukocyte peptidase inhibitor)
- EGFR (epidermal growth factor receptor)
- KIR3DL1 (killer cell immunoglobulin like receptor, three Ig domains and long cytoplasmic tail 1)
- IL2 (interleukin 2)
- ALPP (alkaline phosphatase, placental)
- LIF (LIF interleukin 6 family cytokine)
- FCGR3B (Fc gamma receptor IIIb)
- IL10 (interleukin 10)
- KIR3DS1 (killer cell immunoglobulin like receptor, three Ig domains and short cytoplasmic tail 1)
- FCGR2A (Fc gamma receptor IIa)
- HLA-DRB1 (major histocompatibility complex, class II, DR beta 1)
- ATHS (atherosclerosis susceptibility (lipoprotein associated))
- ESR1 (estrogen receptor 1)
- MMP11 (matrix metallopeptidase 11)
- FKBP5 (FKBP prolyl isomerase 5)
- CFTR (CF transmembrane conductance regulator)
- EPHB1 (EPH receptor B1)
- PRTN3 (proteinase 3)
- TRAP
- PDLIM3 (PDZ and LIM domain 3)
- MLH1 (mutL homolog 1)
- PAK1 (p21 (RAC1) activated kinase 1)
- ASRGL1 (asparaginase and isoaspartyl peptidase 1)
- SLC6A2 (solute carrier family 6 member 2)
- IL1B (interleukin 1 beta)
- PMS1 (PMS1 homolog 1, mismatch repair system component)
- LTBR (lymphotoxin beta receptor)
- COL9A2 (collagen type IX alpha 2 chain)
- TNF (tumor necrosis factor)
- FCN1 (ficolin 1)
- PGR (progesterone receptor)
- CCL27 (C-C motif chemokine ligand 27)
- PLF (Pulmonary function)
